# Cocaine-Related Disorders

Organism: Homo sapiens
Source: DisGeNET, all sources
Class: Mental or Behavioral Dysfunction

Score 0.3 or more (117):
CRH, CRHR1, DRD2, EGR1, MECP2, RHOA, BCHE, BDNF, CALM1, CALM2, CAMK4, CAMK2A, CAMK2B, RUNX2, CCKBR, SCARB1, CES1, CHRM5, CNR1, COMT, CREB1, CRHBP, CRHR2, DNAH8, DRD1,
DRD3, ESR2, FDFT1, FGF2, FOS, FOSB, GABBR1, GABRA2, GABRG2, GAD1, GAD2, GDNF, GRIA1, GRIA2, GRIN1, NR3C1, GRM5, HCRT, HCRTR1, HTR1A, HTR1B, HTR2A, ILK, JUND, SMAD1,
SMAD3, SMAD5, NGF, NPY, NPY2R, NTRK2, OPRK1, OPRM1, PDYN, POMC, MAPK1, MAPK3, PRL, SLC1A2, SLC6A3, SLC6A4, SMARCA4, SNCA, TACR3, TYK2, CES2, RPS6KA5, HOMER2, HOMER1, CARTPT,
HDAC4, HDAC5, GPHN, SIGMAR1, EHMT2, ARC, APOL2, GPSM1, AGO2, KLHL5, GHRL, PRMT6, TENM3, SMURF1, LRRC7, SYT13, GCC1, ICE2, MANEA, SRCIN1, COL21A1, ATP9B, CCSER1, MIR130A, MIR136,
MIR137, MIR138-1, MIR154, MIR186, MIR212, MIR181A1, MIR148B, MIR324, MIR337, MIR376C, MIR369, MIR380, MIR384, MIR488, NPS, MIR665, MIR301B

Score 0.1 to 0.3 (4):
ABAT, CFL1, SNCG, NPSR1

UMLS: C0236736
